Organism: Mus musculus
Source: miEAA, miRTarBase mature

microRNAs (10):
mmu-miR-136-5p mmu-miR-149-5p mmu-miR-344d-3p mmu-miR-344e-3p mmu-miR-381-3p mmu-miR-410-3p mmu-miR-466l-3p mmu-miR-539-3p mmu-miR-669f-3p mmu-miR-7b-5p

microRNA set: Trak2
